# Craniofacial dysplasia-short stature-ectodermal anomalies-intellectual disability syndrome

Organism: Homo sapiens
Source: Orphanet rare diseases and associated genes

A rare, genetic, multiple congenital anomalies/dysmorphic syndrome characterized by craniofacial dysmorphism (including an abnormal skull shape, hypertelorism, downslanting palpebral fissures, epicanthal folds, low-set ears, depressed nasal bridge, micrognathia), short stature, ectodermal anomalies (such as sparse eyebrows, eyelashes, and scalp hair, hypoplastic toenails), developmental delay, and intellectual disability. Additional features may include cerebral/cerebellar malformations and mild renal involvement.

Associated genes (2):
- DPH1 (diphthamide biosynthesis 1): disease-causing germline mutation(s), PMID:26220823
- DPH2 (diphthamide biosynthesis 2): disease-causing germline mutation(s), PMID:32576952

Identifier: ORPHA:459061
Parent terms: is a Dysostosis with predominant craniofacial involvement; is a Malformation syndrome with short stature; is a Multiple congenital anomalies/dysmorphic syndrome-intellectual disability; is a Genetic multiple congenital anomalies/dysmorphic syndrome-intellectual disability; is a Genetic malformation syndrome with short stature
